# episodic ataxia type 2

Organism: Rattus norvegicus
Source: Alliance of Genome Resources disease annotations
Evidence codes: IEA electronic annotation

An episodic ataxia that is characterized by periodic ataxia and nystagmus, and has material basis in autosomal dominant inheritance of mutation in the calcium channel gene CACNA1A.

Associated genes (1):
- Cacna1a (calcium voltage-gated channel subunit alpha1 A): implicated via orthology, IEA based on CACNA1A (Hsa), Cacna1a (Mmu)

Identifier: DOID:0050990
Synonyms: acetazolamide-responsive episodic ataxia syndrome; Acetazolamide-Responsive Hereditary Paroxysmal Cerebellar Ataxia; APCA; Ataxia, Familial Paroxysmal; CAPA; Cerebellar ataxia, paroxysmal, Acetazolamide-responsive
Parent terms: is a episodic ataxia; is a pathologic nystagmus
